Disease: obstructive lung disease
Species: Xenopus tropicalis
Database: Alliance of Genome Resources disease annotations
Description: A lung disease that is characterized by narrowing of pulmonary airways.
Identifier: DOID:2320
Synonyms: obstructive lung diseases; obstructive pulmonary disease; obstructive pulmonary diseases; respiratory airway obstruction
Parent terms: is a lung disease
Child terms with annotated genes: asthma (391); chronic obstructive pulmonary disease (222)
Further genes annotated only to more specific terms: 481
Evidence codes: IEA electronic annotation

Associated genes (4):
- a2m (alpha-2-macroglobulin): implicated via orthology, IEA based on A2M (Hsa)
- a2mb (alpha-2-macroglobulin B): implicated via orthology, IEA based on A2M (Hsa)
- cdhr3 (cadherin related family member 3): implicated via orthology, IEA based on CDHR3 (Hsa)
- mmp1 (matrix metallopeptidase 1): implicated via orthology, IEA based on MMP1 (Hsa)
